microRNA: gga-miR-12283-5p
Species: Gallus gallus
Database: miRDB v6.0
Method: targets predicted by MirTarget, scored from 50 to 100; a score above 80 is most likely real

Predicted targets, score 80 to 90 (101):
GLS2, YWHAE, SYT2, ANKRD33B, ARFIP2, LRFN5, PCNX2, M1AP, LOC425562, VGLL2, PFKFB4, TASP1, GUSB, TRMT13, CCNY, PBK, PPP1CC, UCN3, KDM2A, SLC41A3, TES, LHX4, TMEM170A, CNNM2, CLASP1,
G3BP1, USP34, ISL1, HOXC11, CAPZB, FBXW7, LRP11, LSM12, FAM78A, SSTR2, GPRC5C, WBP1L, LOC101752166, LRP1, ESYT3, TRPC4AP, STXBP1, LHFPL4, YBX3, SSH2, CNNM4, ARHGDIA, SOX12, CHDSD, NAT8L,
DAAM2, ALPL, ATXN1, SLC35B4, MTSS1L, IMPAD1, HOXC12, CS, SH3PXD2B, ONECUT2, BCL9, DNMT3A, LDLRAP1, FA2H, ECEL1, PDZK1IP1, TNR, MYOZ3, SLC1A7, CACNA1B, CACNB1, BTRC, EIF4G1, SGSM3, TMEM132E,
SRSF6, FAM102A, GSPT2, KIF21B, SST1, SLC25A32, KCNAB2, KCNA5, TFAP2B, PHOSPHO1, FAM222B, PCBP3, POM121C, METTL21A, FAAH2, LRP4, DOT1L, LIMK2, LYPD6, SPRY4, RNF126, UBE2O, SGIP1, TMEM198, RAB35,
CATSPER4

Predicted targets, score 90 to 100 (65):
ABHD12, ADRA2B, ANKRD13B, AP2B1, BACE1, BRSK1, BSDC1, C22orf23, CBX7, CDS2, CDYL, CSDC2, CSMD2, CTDSP1, CUL2, DIPK2B, EEFSEC, EEPD1, ELFN2, FAM107A, FOXP4, GRIN3A, GTSE1, HOXB9, ITGA3,
ITGB4, JADE2, KCNH2, KIF1A, LOC107049146, MKNK2, MMP15, MRC2, NF2L, NMNAT2, NOS1, NRBP1, P3H2, PALM, PDPR, POU1F1, POU3F3, PTK7, PTRF, PURA, RAD23A, RASL10B, RIMS3, RXRA, SARM1,
SLAMF8, SLC39A3, SLC43A2, SLC9A3R2, SMARCD1, SOX13, TEAD3, TMEM59L, TMEM82, TNFAIP2, TNKS1BP1, TSGA10, UNC5D, USP2, ZNF512B

Transcript models since retired from RefSeq, score 80 or more (140):
XM_001234328, XM_001235606, XM_003640755, XM_004934602, XM_004935380, XM_004938330, XM_004944391, XM_004947552, XM_015272625, XM_015275146, XM_015275147, XM_015275148, XM_015275149, XM_015275217, XM_015275218, XM_015275220, XM_015275221, XM_015275222, XM_015275962, XM_015275963, XM_015275967, XM_015276382, XM_015276384, XM_015277054, XM_015277092,
XM_015277093, XM_015277094, XM_015277095, XM_015277096, XM_015277098, XM_015277928, XM_015277937, XM_015277945, XM_015278743, XM_015279150, XM_015279208, XM_015279211, XM_015279212, XM_015279494, XM_015279752, XM_015279869, XM_015280979, XM_015281336, XM_015281338, XM_015281665, XM_015283228, XM_015283503, XM_015283801, XM_015283803, XM_015284687,
XM_015284688, XM_015284689, XM_015284690, XM_015284982, XM_015286601, XM_015286602, XM_015286603, XM_015286604, XM_015286605, XM_015286606, XM_015286609, XM_015287275, XM_015287276, XM_015287278, XM_015287280, XM_015287281, XM_015288084, XM_015288086, XM_015288087, XM_015288333, XM_015288338, XM_015288343, XM_015288740, XM_015289870, XM_015289871,
XM_015290007, XM_015290008, XM_015290009, XM_015290011, XM_015290012, XM_015290013, XM_015290014, XM_015290015, XM_015290016, XM_015290017, XM_015290018, XM_015290021, XM_015290022, XM_015290241, XM_015291102, XM_015291103, XM_015291104, XM_015291105, XM_015291107, XM_015291110, XM_015291111, XM_015291112, XM_015291531, XM_015291533, XM_015291537,
XM_015291538, XM_015292278, XM_015292803, XM_015292804, XM_015293362, XM_015293635, XM_015294827, XM_015294874, XM_015294875, XM_015295326, XM_015295327, XM_015295328, XM_015295758, XM_015295759, XM_015295760, XM_015296024, XM_015296026, XM_015296424, XM_015296425, XM_015296427, XM_015296428, XM_015296429, XM_015296430, XM_015297572, XM_015297599,
XM_015297840, XM_015298194, XM_015298200, XM_015298758, XM_015299441, XM_015299525, XM_015299526, XM_015299527, XM_015299530, XM_015299865, XM_015300386, XM_415619, XM_421732, XM_422970, XM_423779
